GO term: very long-chain fatty acid metabolic process
Species: Xenopus tropicalis
Database: Gene Ontology annotations
Description: The chemical reactions and pathways involving a very long-chain fatty acid. A very long-chain fatty acid has an aliphatic tail containing more than 22 carbons.
Identifier: GO:0000038
Synonyms: very long chain fatty acid metabolic process; very-long-chain fatty acid metabolic process; very-long-chain fatty acid metabolism
Parent terms: is a fatty acid metabolic process
Child terms with annotated genes: very long-chain fatty acid catabolic process (4); very long-chain fatty acid biosynthetic process (14)
Aspect: biological process
Evidence codes: IBA biological aspect of ancestor; IEA electronic annotation

Genes annotated directly (2):
- abcd1 (ATP binding cassette subfamily D member 1): acts upstream of or within, IEA
- abcd2 (ATP binding cassette subfamily D member 2): acts upstream of or within, IEA

Genes annotated directly: involved in, IBA (4):
acox1, acox2, acsl1, acsl6

Further genes annotated to more specific terms (16):
hacd3, hacd4, elovl7, hacd1, elovl6, MGC115163, tecr, elovl3, elovl1, tecrl2, elovl4, elovl5, abcd3, hacd2, elovl2, abcd4
